Set: retinal vascular occlusion
Species: Homo sapiens
Database: Harmonizome dataset DISEASES Text-mining Gene-Disease Association Evidence Scores
Set type: disease
Association: gene-disease associations from automated text-mining of biomedical literature
Measurement: association by text-mining

Genes (129):
F5, VEGFA, PLAT, MTHFR, PROS1, SERPINC1, F2, F8, PLG, IL6, PSD, KCNJ10, ICAM1, AQP12A, VKORC1, GSAP, CCL2, PITX1, VEGFB, POU2F3, LOXL1, BLOC1S6, CRP, SERPIND1, FGF2,
KDR, F3, SLC17A8, SERPINE1, PGF, OR3A1, PRB3, ICAM4, OPTC, OCLN, PROCR, MFAP2, SNRNP40, SERPINA10, FOXO4, SCNN1D, PIGA, TPT1, PADI4, VWF, APOH, PPBP, FBLN2, OR10K2, AQP9,
IL31RA, GIPC1, LTBP1, PLCG2, CDSN, G6PD, NRP1, HPSE2, LTBP3, SERPINF1, BCAM, HRG, CXCL10, LTBP2, SLC50A1, POLL, PRTN3, PEX19, IKBKG, SLC17A6, GADD45G, DDIT4, AQP4, ITGA2, EHF,
EDN1, ERG, SLC16A4, FMOD, PIGF, IGLL5, PDGFC, MYOC, FGB, WDR20, ROM1, IGFBP7, HEY1, VIT, DHDH, GZMM, F7, SIX3, ACE, SLC17A7, F12, HTN3, EPHB4, APBB1, EFNB2,
OR10K1, CD59, PNMA2, MPIG6B, HIF1A, FRZB, CD55, SORD, CYP11B1, MTAP, CBS, NDP, SEBOX, LOX, IL18, TRAF3, OR4F29, SRCIN1, CALCR, IGFBP1, EPHA2, MAP2, COX5A, CPB2, MPO,
IVD, PDE5A, PF4, VCL
